Organism: Xenopus laevis
Source: Gene Ontology annotations
Aspect: biological process
Evidence codes: IEA electronic annotation; ISS sequence or structural similarity

Genes annotated directly (2):
- kdm1a.L (lysine (K)-specific demethylase 1A L homeolog): acts upstream of or within, IEA
- sirt7.L (sirtuin 7 L homeolog): acts upstream of or within, IEA

Genes annotated directly: acts upstream of or within, ISS (7):
babam1.L rnf168.L ctps1.S brcc3.L ctps1.L rnf8.S rnf8.L

GO term: DNA repair-dependent chromatin remodeling
A chromatin remodeling process that allows DNA repair enzyme to access genomic DNA and repair DNA lesions.
Identifier: GO:0140861
Synonyms: DNA damage-dependent chromatin remodelling
Parent terms: is a chromatin remodeling; part of DNA damage response
